# cytochrome complex assembly

Organism: Xenopus laevis
Source: Gene Ontology annotations
Aspect: biological process
Evidence codes: IEA electronic annotation

The aggregation, arrangement and bonding together of a cytochrome complex. A cytochrome complex is a protein complex in which at least one of the proteins is a cytochrome, i.e. a heme-containing protein involved in catalysis of redox reactions.

Genes annotated directly (2):
- cox10.L (cytochrome c oxidase assembly factor heme A:farnesyltransferase COX10 L homeolog): acts upstream of or within, IEA
- cox10.S (cytochrome c oxidase assembly factor heme A:farnesyltransferase COX10 S homeolog): acts upstream of or within, IEA

Further genes annotated to more specific terms (12):
- pet100.L (PET100 homolog L homeolog)
- uqcc3.S (ubiquinol-cytochrome c reductase complex assembly factor 3 S homeolog)
- uqcc6.L (ubiquinol-cytochrome c reductase complex assembly factor 6 L homeolog)
- sco1.L (synthesis of cytochrome C oxidase 1 L homeolog)
- uqcc3.L (ubiquinol-cytochrome c reductase complex assembly factor 3 L homeolog)
- bcs1l.L (BCS1 homolog, ubiquinol-cytochrome c reductase complex chaperone L homeolog)
- cox20.L (cytochrome c oxidase assembly factor COX20 L homeolog)
- lyrm7.L (LYR motif containing 7 L homeolog)
- uqcc1.S (ubiquinol-cytochrome c reductase complex assembly factor 1 S homeolog)
- sco2.S (synthesis of cytochrome C oxidase 2 S homeolog)
- coa3.L (cytochrome c oxidase assembly factor 3 L homeolog)
- coa6.L (cytochrome c oxidase assembly factor 6 L homeolog)

Identifier: GO:0017004
Parent terms: is a protein-containing complex assembly
Child terms with annotated genes: respiratory chain complex IV assembly (6); respiratory chain complex III assembly (6)
